# ATOH7 (atonal bHLH transcription factor 7)

Organism: Homo sapiens
Source: ChEA3 tissue library, retina
Content: genes co-expressed with the factor in samples of this tissue

Co-expressed genes (299):
HEY1, POU4F2, SLC18A2, ELAVL4, S1PR3, NHLH2, SAA3P, DLX1, KLHL1, SLIT1, BHMT, FGF19, LGR5, LRRC55, CNTN2, RP11-166N6.3, ELAVL2, POU6F2, NKAIN1, RNF10P1, RP11-166N6.1, CTC-278L1.1, SLC38A4, CCNA1, HMGCR,
TMEM169, PLEKHG1, NHLH1, FNDC5, SYT7, BCL7A, SPSB4, MACROH2A2, SLIT2, HMGCS1, SP8, MSANTD3-TMEFF1, RNF175, TOX, FGFBP3, FAR2, TEX26, SIT1, ZFTA, PLEKHG4B, SCUBE3, SFRP2, NASP, DLX2, ISL1,
AGPAT4, TENM3, TFAP2D, ONECUT2, RP11-57G22.1, FOXN4, IRS4, KLF7, RAB31, STMN2, GAP43, SOX11, GREB1, EBF1, TRIM45, CHRNB3, RP11-599J14.2, TTC29, PRSS46P, RP11-551L14.8, CXCR4, TMSB15A, MLLT11, XPR1, NSG1,
KCNMB2, FOXI3, TUBA1A, DCX, CFAP95, RP6-24A23.6, COL9A1, ATP6V1B1, ACAT2, FIGN, KLHL14, ENKUR, DCC, RFPL4B, TEKT1, IRX2, TEKT2, RP13-685P2.8, UBTD2, DACH2, DPYSL5, CD24, ZIC2, ADAM11, VANGL2,
SESTD1, TDRD10, EBF3, NAALAD2, SMAD9, CNR1, ZIC5, CRABP1, DTX4, CHD4, SLC7A3, ABCB11, GLI1, GNAT3, LRFN5, NDST4, P2RX3, SDK1, LRRC10B, RP11-248C1.3, FNBP1L, EFNA5, TMSB15B, TRIM71, CAVIN4,
NUDT11, NPY5R, PBX2, GALP, SCHIP1, HCRT, NUP62CL, PTF1A, TUBB2B, CALM2, SVBP, NOVA2, GAB2, CNIH2, FZD5, WASF1, MSH5-SAPCD1, FRRS1L, NDST3, JAKMIP2, GAL3ST4, CACNG4, CEP41, PLEKHA8, NUP210P3,
ZBTB39, STX7, FXYD6-FXYD2, KCNMB4, PAX6, CD200, KCTD16, TRIM24, MAPK8, KIF5C, SHISA6, SLC6A2, MARCKSL1, HDAC2, PRPH, C14orf132, SQLE, TMEM178A, HNRNPA1, TUBB, CCDC112, ZDHHC11, DAPL1, TMEFF1, ADCYAP1,
MLN, RASSF10, KCNE5, WDR48, E2F5, HS3ST5, SERTM2, H2BW2, STMN1, IGLV7-46, INSRR, NEK3, CBLN2, PDE7A, RP11-113D6.3, NAGK, MEX3A, CNTN6, HNRNPA0, POU2F2, FSTL4, CUX2, RP11-420K14.2, ISLR2, DNAI1,
MMRN1, SMIM18, PTPRO, COL2A1, ZSCAN9, POU4F3, CRYGEP, NAP1L1, COL25A1, MTMR9LP, CA8, DCAF12L1, ENOX2, IPMKP1, TAC1, RP13-685P2.7, ZC2HC1A, GPR161, POU3F1, CDC7, KIAA0408, SPAG17, TSTD2, HMGB3, SOX3,
EFS, STOX2, CIMIP1, ZNF22, MAPK15, KLHL35, RCOR2, ZHX2, PTMA, TMEM121B, ZNF738, NTRK1, TSGA10IP, ELOCP21, ZNF618, HNRNPDL, CTD-2335O3.2, SLITRK5, FXYD6, IGF2BP1, RP3-403A15.5, PRSS45P, REM2, TEX21P, SEPHS1,
PGM2L1, TMTC4, SKIDA1, DNMT3B, CCDC182, GAREM2, MAPK10, MAGED4, RIMS3, LPAR2, LDLRAD3, ZBBX, HNRNPA1L2, LMNB1, CPA1, EFNA3, H3-3A, CYP2R1, ADAMTS18, ZNF804A, SEZ6L, SLC4A8, RCBTB2, MAGED4B, SMARCD1,
IGFBPL1, RBM17, SMTNL1, FGF9, ATXN7L2, ZIC3, STMN4, CLEC4F, RSPH9, RPL31P54, RP11-385J1.3, FADS1, REEP1, TFDP2, DYNC1I2, ATAT1, RP11-357G3.2, CPAP, THBS3, MYO16, NKAIN3, PLXNC1, ELAVL3, SMAD1
